O-palmitoyltransferase activity
Mus musculus, Gene Ontology annotations

Catalysis of the transfer of a palmitoyl group to an oxygen atom on the acceptor molecule.

Identifier: GO:0016416
Parent terms: is a palmitoyltransferase activity
Child terms with annotated genes: carnitine O-palmitoyltransferase activity (4)
Aspect: molecular function
Evidence codes: IDA direct assay

Genes annotated directly (1):
- Lrat (lecithin-retinol acyltransferase (phosphatidylcholine-retinol-O-acyltransferase)): enables, IDA PMID:10487743; IDA PMID:11108736

Further genes annotated to more specific terms (4):
- Cpt1a (carnitine palmitoyltransferase 1a, liver)
- Cpt1b (carnitine palmitoyltransferase 1b, muscle)
- Cpt1c (carnitine palmitoyltransferase 1c)
- Cpt2 (carnitine palmitoyltransferase 2)
